Lactobacillus delbrueckii subsp. bulgaricus ATCC BAA-365: curated Gene Ontology annotations
Source: UniProt-GOA
Evidence codes: ISS sequence or structural similarity

glycerol kinase activity (molecular function, GO:0004370)
- glpK (Glycerol kinase): enables, ISS

glycerol metabolic process (biological process, GO:0006071)
- glpK: involved in, ISS
